Organism: Homo sapiens
Source: ChEA3 tissue library, skin
Content: genes co-expressed with the factor in samples of this tissue

Co-expressed genes (300):
ZNF91, ZNF254, GK5, RP11-255H23.2, ZNF107, N4BP2, ZNF117, ZNF141, CHD7, JMJD1C, ZNF121, BNIP3P39, SLCO4C1, ZNF737, RP11-561N12.8, HMGCR, AADACL3, ZNF626, ZNF725P, MOGAT1, SEC14L6, MDN1, ERV3-1, ZNF714, ZNF726,
FAR2, ADGRL3, FADS1, POU2F1, PDZK1, STRBP, UBR5, ZNF736P6Y, BRWD1, CTD-2554C21.2, SOAT1, ZBTB44, CXADR, HAO2, PREX2, ATF7IP, SGK2, GLDC, ADGRV1, PHF3, ZNF589, EPB41, ACSBG1, ZNF675, ZNF462,
TLCD4, IQCJ, ZNF519, P2RY4, CGNL1, MPV17L, AC104772.1, ZNF678, ADCY2, ZNF850, SRD5A1, ZNF788P, ANK3, LRP6, RNF125, NKTR, RIF1, RPL17P19, KDM5B, ACAD8, PLA2R1, AP000769.1, ACVR2B, ZNF681, ZNF493,
THRSP, LRBA, CECR2, BPTF, ZBTB37, MYSM1, KMT2C, DGAT2L6, BAZ2B, TET1, ZNF525, ACSL1, SMG1P1, LLNLF-18A12.1, RP11-255H23.5, ITPR2, ZNF253, IQGAP2, PDE6A, MGA, WNK3, ROS1, PIK3C2G, MACF1, HELB,
TTC39B, ARFGEF1, OFD1P5Y, ZNF431, DCP2, RBMY2AP, UBN2, MDM4, CYP4F8, VPS13A, PECR, DIAPH2, MATR3, TBC1D4, BTAF1, RBM39, NANOG, RBMY2CP, RBMY2DP, SMG1, ZNF280D, SF3B1, SYNE2, NFE2L3, ELOVL3,
JAKMIP2, BPY2, BPY2B, BPY2C, CYB5A, ACADM, SECISBP2, BIRC6, SNX13, TPTEP1, RP11-1023L17.1, ELMO1, DMTF1, FAR2P2, PLEKHH1, PRP4K, ZNF730, TIGD1, SCAF11, PHIP, AWAT2, TUT4, HELLS, ABHD12B, ZNF506,
LIG3, FAXDC2, STOX2, CENPC, ATF7IP2, PNLDC1, ABHD5, ZNF708, OFD1P6Y, PNISR, ZNF814, HLA-DPB2, ELOVL5, PHF14, SMAD2, ZNF8, DDX17, RAB11FIP4, AWAT1, ZNF551, UGT2A1, ZNF101, ZNF587, DICER1, USP9X,
TEX9, CEP350, AC124312.1, TMEM97, NANOGP2, DDHD1, RP5-1155K23.4, AKAP5, FREM2, TPR, DBT, ACP6, AKAP9, TMT1A, FGF13, ZNF430, PXMP4, ANKHD1, NR6A1, MOGAT2, SALL4, ATAD2B, MED12L, JARID2, PIKFYVE,
ZNF644, HMGCS1, ATCAY, DCAF16, KNTC1, JADE1, BMPR1A, FZD3, BOD1L1, TEX15, ADAM22, ASH1L, RP11-313J2.1, FAM184A, GOLGA2P5, ANKRD36, CPSF6, CHD6, PSIP1, ZNF738, ZNF826P, CD200, FUBP1, ZMYM2, TRIM71,
BRI3BP, RALGAPA1, LIN28A, DUSP16, KMT2A, ZNF724, AGGF1P8, ESCO1, PTPN4, GOLGA6D, ZNF207, ZNF90, PRXL2A, KRT79, DPY19L3, ZNF93, IGFL4, ERVW-1, ZNG1A, NAIP, GABRA4, RAPGEF5, TFDP2, ARHGAP28, GABRB3,
SHROOM4, ANKRD18CP, CA6, IGF2BP1, BNIP3P9, RBM12B, PPM1L, NOPCHAP1, ZNF33A, ADD2, MAPKAPK5, AGO3, TCERG1, H1-3, LCK, SLED1, USP34, REL, TF, TMEM161B, ZNF92, TRIM33, SMG1P5, PCP4L1, IPO5P1,
ZNF138, ELOVL4, RBM26, HSD17B4, LIN28B, CCDC144BP, SHPRH, BRAF, N4BP2L2, ATP6V0A2, RABGAP1L, ZNF780B, RESF1, RP11-124L9.2, ICE2, TNRC6B, NSD1, TNRC6A, BDP1, SMG1P3, USP44, ZNF776, MIS18BP1, VASH2, TUNAR

Transcription factor: ZNF43 (zinc finger protein 43)
